Organism: Candidozyma auris
Source: Gene Ontology annotations
Aspect: molecular function
Evidence codes: IEA electronic annotation

Genes annotated directly: enables, IEA (16):
B9J08_004553, B9J08_005565, CJI97_002861, CJI97_001094, CJI97_000525, CJI97_004274, CJI97_004556, CJI97_005128, CJI97_001320, CJI97_003781, B9J08_001286, B9J08_005044, CJI97_002566, CJI97_004899, B9J08_001905, B9J08_002806

GO term: metalloendopeptidase activity
Catalysis of the hydrolysis of internal, alpha-peptide bonds in a polypeptide chain by a mechanism in which water acts as a nucleophile, one or two metal ions hold the water molecule in place, and charged amino acid side chains are ligands for the metal ions.
Identifier: GO:0004222
Parent terms: is a endopeptidase activity; is a metallopeptidase activity
